Structure: adult fruitless aSP-f (male) neuron
Species: Drosophila melanogaster
Database: Alliance of Genome Resources curated wild-type expression
Description: Adult fruitless aSP-f neuron of the male. A subset of these respond to the sex pheromone cVA (Kohl et al., 2013). Unlike their female equivalents, these cells innervate the ventral lateral horn and receive input from projection neurons that receive input in antennal lobe glomerulus DA1 (Kohl et al., 2013).
Identifier: FBbt:00110599
Synonyms: adult male fruitless aSP5 neuron; male DC1 neuron
Parent terms: is a adult lateral horn neuron; is a adult fruitless aSP-f neuron; part of male organism

Genes expressed here (2):
- fru (fruitless): (adult stage, in situ reporter) PMID:18786359
- Tk (Tachykinin): (adult stage, in situ reporter) PMID:24439378; (adult stage, immunohistochemistry) PMID:24439378
